# FOXD4L3 (forkhead box D4 like 3)

Organism: Homo sapiens
Source: ChEA3 tissue library, prostate
Content: genes co-expressed with the factor in samples of this tissue

Co-expressed genes (300):
CHTF18, SPEF1, AC000095.9, RP11-71B7.1, CTXN1, CTAGE15, CHMP7, FOXD4L4, ADAM15, TRIM28, KHSRP, CEP131, AOC2, LSM14B, TSSK6, SRRT, FASTK, TEDC2, PPAN, HSD17B1P1, AC006987.6, CBX1, BUD23, HAGHL, PPFIA3,
ALYREF, SRSF2, MRPL38, FBXL6, SLC52A2, ADM5, SOWAHD, SAMD1, ZNHIT2, MTA2, PRR7, CCDC78, TACC3, IGHVIII-38-1, CBLN2, GNAS, CBX2, TIMM44, MRPS34, MYPOP, NELFCD, PDAP1, HNRNPA1P16, RRS1, GTPBP3,
UBE2S, CBX8, MEN1, MRPS26, ARF1, LRRC45, NR2F6, MRPL12, P4HB, XAGE1A, FAM50A, H2AX, CALR, PSMD3, STIP1, PRAME, DDX49, PODXL2, PANX3, U2AF2, GALR3, NT5DC2, TAF6L, FREM3, GPS1,
PDF, HNRNPM, SAPCD2, HNRNPL, PRR22, TEX14BP, YTHDF1, NOP2, PKP3, RP11-599J14.2, ZNF668, RNASEH1P2, CLPP, CLUH, LAGE3, ZNF653, SLC2A4RG, C11orf98, LMAN2, PBX4, NDUFV1, CDC37, MAGEA11, AMH, RNF208,
FAM171A2, CTA-246H3.11, BRME1, RP11-496I2.5, CNTROB, RP11-80H5.5, SLC25A39, RPUSD1, SENP3, FARSA, DBN1, REEP4, AC103563.2, NDUFB10, SHISA8, TELO2, CTB-50L17.10, PELP1, FAM30C, CHCHD10, RP11-197B12.1, CD320, DGKQ, STUB1, EMC6,
TAF6, APEX2, SCX, DHRS2, TSPY9, VCX, TSSK5P, MLF2, HNRNPUL2-BSCL2, GPR137, PPP1R14B, SLC25A1, NOTCH2P1, SIRT6, TGFBR3L, HMGN1, CFAP119, OR8A1, RSAD1, EIF4G1, WIZ, MRPL4, MYADML2, RP11-294C11.3, ZNF512B,
MACROD1, SF3B2, CCDC124, AC136616.1, TSPY7P, RP11-570J4.1, CSAG3, RNASEH1P1, HMBS, TNPO2, SLX9, RP11-846F4.14, CCAR2, OR4N4, SAC3D1, STK32C, AHSA1, CPNE7, ATAD3A, XPO7, IGHVII-1-1, SETP14, USP22, CCER2, AC171558.1,
SLC6A10P, TRIR, DVL2, IGHV7-40, PRKCSH, SART1, ADRM1, R3HCC1, MLLT10P1, HLA-DRB9, PYCR1, SCYL1, SF3B4, MKS1, TUBG1, ZMYND19, IGHV3-35, UBE2M, UBE2O, CDR2L, NAA10, CCDC106, PFDN2, FOXD4, MYDGF,
TAF15, TCFL5, RBM15B, GAL, MAPK12, H1-10, FSTL5, CCDC166, AIFM1, POP7, GTF2E2, STRA13, SMARCD2, IMPDH1, OXLD1, SF3A2, GAS2L1, JPT1, RP11-570J4.2, ABCF3, TIGD3, PDIA4, AC007325.4, MYBBP1A, TMEM132A,
XAGE1B, RP11-810K23.6, CLDN23, GSS, HIRIP3, MEPCE, AC103563.3, DUS3L, DDX41, GAGE13, PDXP, CUZD1, AKT1S1, POLR3D, TUT1, RP11-551L14.7, VARS2, ZNF598, SNAPC2, TARBP2, RP11-1360M22.2, RPS2, MBOAT7, C17orf58, AC112497.1,
PAXX, PTBP1, CCDC137, SLC25A10, BP-2171C21.6, GANAB, CA10, MIF, USP9YP33, TIMELESS, RPL8, ZGLP1, FTSJ3, CTD-2318O12.1, IGHD3OR15-3A, IGHD3OR15-3B, ERAL1, DDX11, RP11-1166P10.7, ENTR1, ZNF787, KLC2, SACK1H, CYP4F32P, RRP9,
ELAVL1, CSAG1, GALR2, INCENP, PGRMC1, METTL26, TMEM190, CDPF1, SPATA20, MAZ, VCX3A, GTPBP6, BORCS6, IGHV2OR16-5, ERH, TMUB1, SS18L1, E2F1, ARF5, ELAC2, TROAP, MCRIP2P1, CFAP298, FBXW9, ILF3
